# GO0042555 mcm complex

Organism: Homo sapiens
Source: miEAA, miRWalk GO mature

microRNAs (41):
hsa-miR-27a-3p, hsa-miR-193b-3p, hsa-miR-615-3p, hsa-miR-93-3p, hsa-miR-1226-3p, hsa-miR-183-5p, hsa-miR-320a-3p, hsa-miR-503-5p, hsa-miR-423-3p, hsa-miR-155-5p, hsa-miR-1180-3p, hsa-miR-31-3p, hsa-miR-1260b, hsa-miR-1-3p, hsa-miR-34a-5p, hsa-miR-501-3p, hsa-miR-124-3p, hsa-miR-26b-5p, hsa-miR-192-5p, hsa-miR-484, hsa-let-7b-5p, hsa-miR-551b-3p, hsa-miR-215-5p, hsa-miR-342-5p, hsa-miR-128-3p,
hsa-miR-885-5p, hsa-miR-324-3p, hsa-miR-99b-5p, hsa-miR-24-3p, hsa-miR-365a-3p, hsa-miR-31-5p, hsa-miR-92a-3p, hsa-miR-93-5p, hsa-miR-500a-5p, hsa-miR-222-3p, hsa-miR-1296-5p, hsa-miR-101-3p, hsa-miR-197-3p, hsa-miR-340-5p, hsa-miR-1914-5p, hsa-miR-18a-5p
